Organism: Homo sapiens
Source: miEAA, miRPathDB GO Biological process mature

microRNAs (5):
- hsa-miR-146a-5p
- hsa-miR-22-3p
- hsa-miR-302b-5p
- hsa-miR-302d-5p
- hsa-miR-663a

microRNA set: viral entry into host cell
